Organism: Mus musculus
Source: MSigDB 2026.2.Mm, GO molecular function

Members (99):
Tank, Usp26, Usp15, Usp48, Usp17ld, Bap1, Usp38, Mindy3, Otud6a, Otub2, Usp42, Usp24, Brcc3dc, Usp9x, Cops5, Usp20, Usp3, Senp3, Uchl3, Atxn3, Otud4, Zranb1, Usp53, Brcc3, Mysm1,
Usp2, Usp46, Usp17le, Usp5, Eif3h, Eif3f, Zc3h12a, Usp50, Usp10, Usp36, Usp11, Stambpl1, Usp17la, Usp51, Usp1, Otulin, Zup1, Otud1, Usp13, Usp21, Usp4, Usp44, Cep63, Uchl1, Usp9y,
Mindy2, Usp18, Psmd14, Usp45, Usp25, Usp16, Yod1, Usp19, Usp49, Otud5, Josd2, Usp22, Uchl4, Cyld, Usp29, Stambp, Usp33, Uchl5, Usp12, Usp54, Usp35, Usp47, Josd1, Usp17lc, Usp34,
Usp8, Otud7b, Mindy4, Mpnd, Vcpip1, Desi2, Usp17lb, Usp30, Otud6b, Otud7a, Usp14, Otub1, Usp37, Tnfaip3, Usp32, Usp28, Usp40, Mindy1, Otud3, Usp39, Usp43, Usp31, Usp7, Usp27x

Gene list: GOMF_DEUBIQUITINASE_ACTIVITY
deubiquitinase activity
Exact source: GO:0101005
